# nucleus organization

Organism: Homo sapiens
Source: Harmonizome dataset GO Biological Process Annotations 2015
Set type: biological process

A process that is carried out at the cellular level which results in the assembly, arrangement of constituent parts, or disassembly of the nucleus. (Gene Ontology, GO_0006997)

Genes (59):
- AGFG1 (ArfGAP with FG repeats 1)
- AHCTF1 (AT-hook containing transcription factor 1)
- ATXN7 (ataxin 7)
- CEP55 (centrosomal protein 55)
- CHMP1A (charged multivesicular body protein 1A)
- CHMP1B (charged multivesicular body protein 1B)
- CHMP2A (charged multivesicular body protein 2A)
- CHMP2B (charged multivesicular body protein 2B)
- CHMP4A (charged multivesicular body protein 4A)
- CHMP4B (charged multivesicular body protein 4B)
- CHMP4C (charged multivesicular body protein 4C)
- CHMP5 (charged multivesicular body protein 5)
- CHMP6 (charged multivesicular body protein 6)
- CHMP7 (charged multivesicular body protein 7)
- DMRTC2 (DMRT like family C2)
- ETS1 (ETS proto-oncogene 1, transcription factor)
- GOLM1 (golgi membrane protein 1)
- GOPC (golgi associated PDZ and coiled-coil motif containing)
- H1-7 (H1.7 linker histone)
- HIPK2 (homeodomain interacting protein kinase 2)
- HMGB2 (high mobility group box 2)
- IFT88 (intraflagellar transport 88)
- KDM3A (lysine demethylase 3A)
- LEMD3 (LEM domain containing 3)
- NDC1 (NDC1 transmembrane nucleoporin)
- NECTIN2 (nectin cell adhesion molecule 2)
- NOLC1 (nucleolar and coiled-body phosphoprotein 1)
- NUMA1 (nuclear mitotic apparatus protein 1)
- NUP107 (nucleoporin 107)
- NUP133 (nucleoporin 133)
- NUP153 (nucleoporin 153)
- NUP205 (nucleoporin 205)
- NUP93 (nucleoporin 93)
- NUP98 (nucleoporin 98 and 96 precursor)
- PDCD6IP (programmed cell death 6 interacting protein)
- PES1 (pescadillo ribosomal biogenesis factor 1)
- PML (PML nuclear body scaffold)
- POLR1B (RNA polymerase I subunit B)
- PYGO1 (pygopus family PHD finger 1)
- PYGO2 (pygopus family PHD finger 2)
- RPS19 (ribosomal protein S19)
- RRN3 (RNA polymerase I transcription factor RRN3)
- SEH1L (SEH1 like nucleoporin)
- SRPK2 (SRSF protein kinase 2)
- SUMO1 (small ubiquitin like modifier 1)
- SUN1 (Sad1 and UNC84 domain containing 1)
- SUN2 (Sad1 and UNC84 domain containing 2)
- SYNE1 (spectrin repeat containing nuclear envelope protein 1)
- TBPL1 (TATA-box binding protein like 1)
- TMEM33 (transmembrane protein 33)
- TMF1 (TATA element modulatory factor 1)
- TNP1 (transition protein 1)
- TPR (translocated promoter region, nuclear basket protein)
- USPL1 (ubiquitin specific peptidase like 1)
- VPS4A (vacuolar protein sorting 4 homolog A)
- VPS4B (vacuolar protein sorting 4 homolog B)
- WBP2NL (WBP2 N-terminal like)
- WEE2 (WEE2 oocyte meiosis inhibiting kinase)
- ZPR1 (ZPR1 zinc finger)

Link: http://amigo.geneontology.org/amigo/term/GO:0006997
